Organism: Homo sapiens
Source: ChEA3 tissue library, all tissues
Content: genes co-expressed with the factor in samples of this tissue

Co-expressed genes (300):
CRIPTO, L1TD1, AASS, TERF1, PHC1, USP44, TRIM71, ZFP42, POLR3G, UGP2, RP11-478C6.5, MTND1P19, SKIL, ABHD12B, NR6A1, NPM1, LDHB, HELLS, DNMT3B, MSH2, PSAT1, NANOG, WDHD1, SLC7A3, XRCC5,
RP11-240B13.2, BCAT1, ANKRD18CP, G3BP1, C13orf42, DCP2, HHLA1, CRIPTO3, SLC16A1, AK4, SEPHS1, SEMA6A, JADE1, SINHCAF, LIN28A, VSIG10, IDH1, PAICS, ZNF121, SLC39A10, SNRPN, SALL4, GULP1, DPPA4, CNMD,
TET1, RBPMS2, LIN28B, CSE1L, NLGN4X, NANOGP8, HSP90AB1, HSPD1, MTA3, LSM12, VRTN, NASP, CD24, ESRP1, KIF23, JARID2, EPHA1, SALL2, PRDM14, BUB1B, DNMT3A, C18orf54, ADH5, NUDT15, EIF4E,
ZNF826P, PSMA3, OR5P2, HMGB3, MAD2L1, ENAH, DCAF13, ZNF93, SSB, QSER1, MDN1, CDC123, IGF2BP3, KPNA2, PSIP1, HTR7, RRAS2, VASH2, GLDC, ZNF587B, DLGAP5, CLN8, ANOS1, TRIM59, CDC6,
DEPDC1B, ZNF876P, TTK, SRSF10, HLA-DPB2, BNIP3P17, LRRN1, DNAJA2, CDK7, RPL39L, BRCA2, GINS1, BARD1, NAA15, MAK16, GMNN, CCNB1, ZSCAN10, PSMB5, KIF20B, ZIC2, FZD7, CXADR, CENPE, PSMA2,
NAE1, ZNF649, TLK1, LRRK1, TSR1, SUPT16H, AZIN1, FHIP1A, PRDX3, BAG4, ANP32E, TMEM167A, CYP2S1, WWC2, ILF2, HEATR1, ZNF281, CCNC, BEND3, THRAP3, GPR176, DDIAS, NDC1, NUP54, B3GNT7,
POU5F1, IPO5, RAN, PAWR, PIMREG, APELA, MAPK6, ELOVL6, KCNG3, PSAT1P1, CDCA7L, RNF34, ERCC6L, SUMO1, RP11-277E18.2, UBE2G1, PPAT, TDP1, ORC1, PODXL, ZNF670, CDC25C, PAFAH1B2, DPPA2, USO1,
PRPF40A, SET, CHEK1, SKA3, MCM3, PSMD11, PARPBP, RFC3, TMTC3, FAM169A, CENPU, HNRNPA2B1, SMC3, ZBTB44, CCNG1, ZNF215, GRID2, RP11-313J2.1, GTF2E1, XPO1, CDCA2, WDR43, PTBP2, NLN, ABCE1,
GINS2, TIMCC, MTHFD2, ECT2, KCTD14, GJC1, GPC4, MIS18A, ADAMTS19, HSPA8, IGF2BP1, PLK4, HYCC1, ZNF286A, RAD54B, GDI2, AGO1, CPSF3, H2AZ1, NUDCD1, TFAM, LAPTM4B, TGIF1, BZW1, PHC1P1,
PAK1IP1, ATIC, CBX5, MGST1, H1-1, LARP4, KNTC1, LYPLA1, AP1M2, SMARCC1, ORC3, DTL, PUDP, GEMIN5, TENT5B, INO80D, ZNF850, ACAT2, AC005307.3, TEX10, NAP1L1, CCT8, ARID3B, RAD51AP1, PRDX1,
DDX10, HNRNPC, DIAPH3, RASL11B, EIF4EP2, HMGB1, GGCT, FRAS1, MMS22L, SPDL1, FANCB, CHEK2, LARS1, JMJD1C, TMX1, NUP43, BLM, PTGES3, PROSER1, ZIC5, BUB1, CECR2, XRCC6, ADNP, UTP20,
GABRB3, EIF2S3, FANCL, SEMA3A, ZNF730, VRK1, ZWILCH, SRP9, SKP2, CTSC, BUB3, TARS1, CCT5, RP11-307P22.1, MRPL42, NUP35, GFPT2, TMEM97, RTRAF, PRKCI, ANAPC1, MYH10, EIF1AX, DHX33, SRSF3

Transcription factor: ZNF732 (zinc finger protein 732)
